Organism: Xenopus tropicalis
Source: Gene Ontology annotations
Aspect: biological process
Evidence codes: ISS sequence or structural similarity

Genes annotated directly (1):
- slc39a9 (solute carrier family 39 member 9): acts upstream of or within, ISS

GO term: regulation of cellular response to testosterone stimulus
Any process that modulates the frequency, rate or extent of cellular response to testosterone stimulus.
Identifier: GO:2000654
Parent terms: is a regulation of response to stimulus; is a regulation of cellular process
Regulates: regulates cellular response to testosterone stimulus
